Organism: Homo sapiens
Source: Harmonizome dataset COMPARTMENTS Text-mining Protein Localization Evidence Scores 2025
Set type: cellular component
Association: protein-cellular component associations from automated text-mining of biomedical literature
Measurement: association by text-mining

Genes (60):
- SMU1 (SMU1 DNA replication regulator and spliceosomal factor)
- ANKRD31 (ankyrin repeat domain 31)
- RPL15 (ribosomal protein L15)
- IHO1 (interactor of HORMAD1 1)
- SPO11 (SPO11 initiator of meiotic double strand breaks)
- CCNB1IP1 (cyclin B1 interacting protein 1)
- WDR11 (WD repeat domain 11)
- REC114 (REC114 meiotic recombination protein)
- TDRD9 (tudor domain containing 9)
- RNF212 (ring finger protein 212)
- TEX11 (testis expressed 11)
- H3-5 (H3.5 histone)
- HFM1 (helicase for meiosis 1)
- MGST1 (microsomal glutathione S-transferase 1)
- MSH5 (mutS homolog 5)
- MLH3 (mutL homolog 3)
- ADARB1 (adenosine deaminase RNA specific B1)
- HORMAD1 (HORMA domain containing 1)
- PRDM9 (PR/SET domain 9)
- CDIPT (CDP-diacylglycerol--inositol 3-phosphatidyltransferase)
- H2AZ2 (H2A.Z variant histone 2)
- MSH4 (mutS homolog 4)
- GBE1 (1,4-alpha-glucan branching enzyme 1)
- EME1 (essential meiotic structure-specific endonuclease 1)
- DNAJB9 (DnaJ heat shock protein family (Hsp40) member B9)
- SLX4 (SLX4 structure-specific endonuclease subunit)
- RNF4 (ring finger protein 4)
- SLC39A1 (solute carrier family 39 member 1)
- PIWIL4 (piwi like RNA-mediated gene silencing 4)
- UNC93B1 (unc-93B1 regulator of TLR signaling)
- DR1 (down-regulator of transcription 1)
- PIWIL1 (piwi like RNA-mediated gene silencing 1)
- PPM1D (protein phosphatase, Mg2+/Mn2+ dependent 1D)
- ADH1A (alcohol dehydrogenase 1A (class I), alpha polypeptide)
- H3-7 (H3.7 histone (putative))
- H3C13 (H3 clustered histone 13)
- H3-4 (H3.4 histone, cluster member)
- H3C7 (H3 clustered histone 7)
- H3-3B (H3.3 histone B)
- CDC7 (cell division cycle 7)
- REC8 (REC8 meiotic cohesin complex component)
- MUS81 (MUS81 structure-specific endonuclease subunit)
- SUN1 (Sad1 and UNC84 domain containing 1)
- CD151 (CD151 molecule (Raph blood group))
- CDC45 (cell division cycle 45)
- LBR (lamin B receptor)
- TNFRSF25 (TNF receptor superfamily member 25)
- UBE2I (ubiquitin conjugating enzyme E2 I)
- PTGDR (prostaglandin D2 receptor)
- ERCC1 (ERCC excision repair 1, endonuclease non-catalytic subunit)
- CD82 (CD82 molecule)
- EEF1A2 (eukaryotic translation elongation factor 1 alpha 2)
- DVL1 (dishevelled segment polarity protein 1)
- SRY (sex determining region Y)
- TOP2A (DNA topoisomerase II alpha)
- NLRP3 (NLR family pyrin domain containing 3)
- LMNB2 (lamin B2)
- BMP7 (bone morphogenetic protein 7)
- ATRX (ATRX chromatin remodeler)
- MLH1 (mutL homolog 1)

Gene list: alpha-heterochromatin
Link: http://amigo.geneontology.org/amigo/term/GO:0005723
